# NAD Biosynthesis II (from tryptophan)(Homo sapiens)

Organism: Homo sapiens
Source: Harmonizome dataset WikiPathways Pathways
Set type: pathway

Genes (8):
- AFMID (arylformamidase)
- HAAO (3-hydroxyanthranilate 3,4-dioxygenase)
- KMO (kynurenine 3-monooxygenase)
- KYNU (kynureninase)
- NADSYN1 (NAD synthetase 1)
- NMNAT1 (nicotinamide nucleotide adenylyltransferase 1)
- QPRT (quinolinate phosphoribosyltransferase)
- TDO2 (tryptophan 2,3-dioxygenase)

Link: http://www.wikipathways.org/instance/WP2485_r70025
